# intellectual disability

Organism: Xenopus laevis
Source: Alliance of Genome Resources disease annotations
Further genes annotated only to more specific terms: 824
Evidence codes: IEA electronic annotation

A specific developmental disorder that involves significant limitations both in mental functioning and in adaptive behavior such as communicating, taking care of him or herself, and social skills.

Associated genes (237):
- znf148.S: implicated via orthology, IEA based on ZNF148 (Hsa)
- cc2d2a.L: implicated via orthology, IEA based on CC2D2A (Hsa)
- arx.L: implicated via orthology, IEA based on ARX (Hsa)
- csnk2a1.S: implicated via orthology, IEA based on CSNK2A1 (Hsa)
- brpf1.S: implicated via orthology, IEA based on BRPF1 (Hsa)
- cdc42.L: implicated via orthology, IEA based on CDC42 (Hsa)
- fbxl3.L: implicated via orthology, IEA based on FBXL3 (Hsa)
- dyrk1a.S: implicated via orthology, IEA based on DYRK1A (Hsa)
- ube3a.S: implicated via orthology, IEA based on UBE3A (Hsa)
- krasl.L: implicated via orthology, IEA based on KRAS (Hsa)
- dlg3.L: implicated via orthology, IEA based on DLG3 (Hsa)
- rpgrip1l.L: implicated via orthology, IEA based on RPGRIP1L (Hsa)
- huwe1.S: implicated via orthology, IEA based on HUWE1 (Hsa)
- il1rapl1.S: implicated via orthology, IEA based on IL1RAPL1 (Hsa)
- siah1.L: implicated via orthology, IEA based on SIAH1 (Hsa)
- asxl1.S: implicated via orthology, IEA based on ASXL1 (Hsa)
- slc16a2.S: implicated via orthology, IEA based on SLC16A2 (Hsa)
- krasl.S: implicated via orthology, IEA based on KRAS (Hsa)
- sptbn1.L: implicated via orthology, IEA based on SPTBN1 (Hsa)
- kmt2a.L: implicated via orthology, IEA based on KMT2A (Hsa)
- taf6.L: implicated via orthology, IEA based on TAF6 (Hsa)
- med25.L: implicated via orthology, IEA based on MED25 (Hsa)
- smad4.L: implicated via orthology, IEA based on SMAD4 (Hsa)
- afg2a.L: implicated via orthology, IEA based on AFG2A (Hsa)
- tmem94.L: implicated via orthology, IEA based on TMEM94 (Hsa)
- gdi1.S: implicated via orthology, IEA based on GDI1 (Hsa)
- pah.S: implicated via orthology, IEA based on PAH (Hsa)
- hnrnpk.S: implicated via orthology, IEA based on HNRNPK (Hsa)
- gdi1.L: implicated via orthology, IEA based on GDI1 (Hsa)
- drd4.S: implicated via orthology, IEA based on DRD4 (Hsa)
- setd1b.L: implicated via orthology, IEA based on SETD1B (Hsa)
- scaper.S: implicated via orthology, IEA based on SCAPER (Hsa)
- sobp.S: implicated via orthology, IEA based on SOBP (Hsa)
- tfe3.L (transcription factor binding to IGHM enhancer 3 L homeolog): implicated via orthology, IEA based on TFE3 (Hsa)
- ccdc174.S: implicated via orthology, IEA based on CCDC174 (Hsa)
- pak1.L: implicated via orthology, IEA based on PAK1 (Hsa)
- rnf125.L: implicated via orthology, IEA based on RNF125 (Hsa)
- tfe3.S: implicated via orthology, IEA based on TFE3 (Hsa)
- psmc3.S: implicated via orthology, IEA based on PSMC3 (Hsa)
- atic.S (5-aminoimidazole-4-carboxamide ribonucleotide formyltransferase/IMP cyclohydrolase S homeolog): implicated via orthology, IEA based on ATIC (Hsa)
- nsd2.S: implicated via orthology, IEA based on NSD2 (Hsa)
- irx5.S: implicated via orthology, IEA based on IRX5 (Hsa)
- rps6ka3.S: implicated via orthology, IEA based on RPS6KA3 (Hsa)
- rspry1.S: implicated via orthology, IEA based on RSPRY1 (Hsa)
- fgfr2.L: implicated via orthology, IEA based on FGFR2 (Hsa)
- slc6a8l.S: implicated via orthology, IEA based on SLC6A8 (Hsa)
- arid1b.S: implicated via orthology, IEA based on ARID1B (Hsa)
- atrx.S: implicated via orthology, IEA based on ATRX (Hsa)
- chkb.L: implicated via orthology, IEA based on CHKB (Hsa)
- slc45a1.S: implicated via orthology, IEA based on SLC45A1 (Hsa)
- kidins220.S: implicated via orthology, IEA based on KIDINS220 (Hsa)
- hpn.L: implicated via orthology, IEA based on HPN (Hsa)
- zbtb20.S: implicated via orthology, IEA based on ZBTB20 (Hsa)
- ddx6.S: implicated via orthology, IEA based on DDX6 (Hsa)
- brpf1.L: implicated via orthology, IEA based on BRPF1 (Hsa)
- lrrc8c.L: implicated via orthology, IEA based on LRRC8C (Hsa)
- pdzd8.L: implicated via orthology, IEA based on PDZD8 (Hsa)
- siah1.S: implicated via orthology, IEA based on SIAH1 (Hsa)
- casr.S: implicated via orthology, IEA based on CASR (Hsa)
- satb1.L: implicated via orthology, IEA based on SATB1 (Hsa)
- drd4.L: implicated via orthology, IEA based on DRD4 (Hsa)
- ddx6.L: implicated via orthology, IEA based on DDX6 (Hsa)
- dyrk1a.2.L: implicated via orthology, IEA based on DYRK1A (Hsa)
- sobp.L: implicated via orthology, IEA based on SOBP (Hsa)
- kdm3b.L: implicated via orthology, IEA based on KDM3B (Hsa)
- qrich1l.L: implicated via orthology, IEA based on QRICH1 (Hsa)
- iars1.S: implicated via orthology, IEA based on IARS1 (Hsa)
- arhgef6.L: implicated via orthology, IEA based on ARHGEF6 (Hsa)
- agtr2.L: implicated via orthology, IEA based on AGTR2 (Hsa)
- ubr7.S: implicated via orthology, IEA based on UBR7 (Hsa)
- zbtb20.L: implicated via orthology, IEA based on ZBTB20 (Hsa)
- phip.L: implicated via orthology, IEA based on PHIP (Hsa)
- dlg3.S: implicated via orthology, IEA based on DLG3 (Hsa)
- rnf125.S: implicated via orthology, IEA based on RNF125 (Hsa)
- ppm1d.L: implicated via orthology, IEA based on PPM1D (Hsa)
- chkb.S: implicated via orthology, IEA based on CHKB (Hsa)
- spen.S: implicated via orthology, IEA based on SPEN (Hsa)
- setd1b.S: implicated via orthology, IEA based on SETD1B (Hsa)
- med25.S: implicated via orthology, IEA based on MED25 (Hsa)
- prss12.L: implicated via orthology, IEA based on PRSS12 (Hsa)
- sars1.L: implicated via orthology, IEA based on SARS1 (Hsa)
- cdk8.S: implicated via orthology, IEA based on CDK8 (Hsa)
- slc6a8l.L: implicated via orthology, IEA based on SLC6A8 (Hsa)
- mtor.L: implicated via orthology, IEA based on MTOR (Hsa)
- rora.L: implicated via orthology, IEA based on RORA (Hsa)
- otud6b.S (OTU deubiquitinase 6B S homeolog): implicated via orthology, IEA based on OTUD6B (Hsa)
- smad10.S: implicated via orthology, IEA based on SMAD4 (Hsa)
- sox6.S: implicated via orthology, IEA based on SOX6 (Hsa)
- slc6a8.L: implicated via orthology, IEA based on SLC6A8 (Hsa)
- dock3.S: implicated via orthology, IEA based on DOCK3 (Hsa)
- eed.L: implicated via orthology, IEA based on EED (Hsa)
- smc3.S: implicated via orthology, IEA based on SMC3 (Hsa)
- rspry1.L: implicated via orthology, IEA based on RSPRY1 (Hsa)
- arhgef6.S: implicated via orthology, IEA based on ARHGEF6 (Hsa)
- znf407.L: implicated via orthology, IEA based on ZNF407 (Hsa)
- eif4a3p.L: implicated via orthology, IEA based on EIF4A3 (Hsa)
- znf148.L: implicated via orthology, IEA based on ZNF148 (Hsa)
- hpn.S: implicated via orthology, IEA based on HPN (Hsa)
- dyrk1a.L: implicated via orthology, IEA based on DYRK1A (Hsa)
- iars1.L: implicated via orthology, IEA based on IARS1 (Hsa)
- qrich1l.S: implicated via orthology, IEA based on QRICH1 (Hsa)
- lrrc8c.S: implicated via orthology, IEA based on LRRC8C (Hsa)
- spen.L: implicated via orthology, IEA based on SPEN (Hsa)
- eri1.L (exoribonuclease 1 L homeolog): implicated via orthology, IEA based on ERI1 (Hsa)
- fibp.L: implicated via orthology, IEA based on FIBP (Hsa)
- slc35a3.2.S: implicated via orthology, IEA based on SLC35A3 (Hsa)
- meis2.S: implicated via orthology, IEA based on MEIS2 (Hsa)
- slc35a3.2.L (solute carrier family 35 (UDP-N-acetylglucosamine (UDP-GlcNAc) transporter), member A3, gene 2 L homeolog): implicated via orthology, IEA based on SLC35A3 (Hsa)
- arid1b.L: implicated via orthology, IEA based on ARID1B (Hsa)
- bcl11b.L: implicated via orthology, IEA based on BCL11B (Hsa)
- tsc1.S: implicated via orthology, IEA based on TSC1 (Hsa)
- acsl4.S: implicated via orthology, IEA based on ACSL4 (Hsa)
- kcnk4.L: implicated via orthology, IEA based on KCNK4 (Hsa)
- wdr62.L: implicated via orthology, IEA based on WDR62 (Hsa)
- il1rapl1.L: implicated via orthology, IEA based on IL1RAPL1 (Hsa)
- gpi.L: implicated via orthology, IEA based on GPI (Hsa)
- sars1.S (seryl-tRNA synthetase 1 S homeolog): implicated via orthology, IEA based on SARS1 (Hsa)
- jarid2.S: implicated via orthology, IEA based on JARID2 (Hsa)
- slc2a1.L: implicated via orthology, IEA based on SLC2A1 (Hsa)
- aifm1.L: implicated via orthology, IEA based on AIFM1 (Hsa)
- kmt2a.S: implicated via orthology, IEA based on KMT2A (Hsa)
- irx5.L: implicated via orthology, IEA based on IRX5 (Hsa)
- cc2d1a.L: implicated via orthology, IEA based on CC2D1A (Hsa)
- prdm13.L: implicated via orthology, IEA based on PRDM13 (Hsa)
- gpi.S: implicated via orthology, IEA based on GPI (Hsa)
- meis2.L: implicated via orthology, IEA based on MEIS2 (Hsa)
- nkap.L: implicated via orthology, IEA based on NKAP (Hsa)
- bcl11a.L: implicated via orthology, IEA based on BCL11A (Hsa)
- fgfr1.S: implicated via orthology, IEA based on FGFR1 (Hsa)
- dcps.L: implicated via orthology, IEA based on DCPS (Hsa)
- fgfr1.L: implicated via orthology, IEA based on FGFR1 (Hsa)
- prdm13.S: implicated via orthology, IEA based on PRDM13 (Hsa)
- impa1.L: implicated via orthology, IEA based on IMPA1 (Hsa)
- pah.L: implicated via orthology, IEA based on PAH (Hsa)
- nfib.L: implicated via orthology, IEA based on NFIB (Hsa)
- slc16a2.L: implicated via orthology, IEA based on SLC16A2 (Hsa)
- satb1.S: implicated via orthology, IEA based on SATB1 (Hsa)
- qrich1.S: implicated via orthology, IEA based on QRICH1 (Hsa)
- fgfr2.S: implicated via orthology, IEA based on FGFR2 (Hsa)
- cnot2.S: implicated via orthology, IEA based on CNOT2 (Hsa)
- nr4a2.L: implicated via orthology, IEA based on NR4A2 (Hsa)
- pigf.S: implicated via orthology, IEA based on PIGF (Hsa)
- dock3.L: implicated via orthology, IEA based on DOCK3 (Hsa)
- deaf1.L: implicated via orthology, IEA based on DEAF1 (Hsa)
- otud6b.L (OTU deubiquitinase 6B L homeolog): implicated via orthology, IEA based on OTUD6B (Hsa)
- mcm3ap.L: implicated via orthology, IEA based on MCM3AP (Hsa)
- ccnk.L: implicated via orthology, IEA based on CCNK (Hsa)
- huwe1.L: implicated via orthology, IEA based on HUWE1 (Hsa)
- phip.S: implicated via orthology, IEA based on PHIP (Hsa)
- csnk2b.S: implicated via orthology, IEA based on CSNK2B (Hsa)
- pdzd8.S: implicated via orthology, IEA based on PDZD8 (Hsa)
- ppm1d.S (protein phosphatase, Mg2+/Mn2+ dependent 1D S homeolog): implicated via orthology, IEA based on PPM1D (Hsa)
- kidins220.L: implicated via orthology, IEA based on KIDINS220 (Hsa)
- elovl4.L: implicated via orthology, IEA based on ELOVL4 (Hsa)
- kdm3b.S: implicated via orthology, IEA based on KDM3B (Hsa)
- impa1.S: implicated via orthology, IEA based on IMPA1 (Hsa)
- ccnk.S: implicated via orthology, IEA based on CCNK (Hsa)
- ubr7.L: implicated via orthology, IEA based on UBR7 (Hsa)
- psmc3.L: implicated via orthology, IEA based on PSMC3 (Hsa)
- znf407.S: implicated via orthology, IEA based on ZNF407 (Hsa)
- cnot3.L: implicated via orthology, IEA based on CNOT3 (Hsa)
- taok1.S: implicated via orthology, IEA based on TAOK1 (Hsa)
- nsd2.L: implicated via orthology, IEA based on NSD2 (Hsa)
- eed.S: implicated via orthology, IEA based on EED (Hsa)
- jarid2.L: implicated via orthology, IEA based on JARID2 (Hsa)
- ophn1.L: implicated via orthology, IEA based on OPHN1 (Hsa)
- rora.S: implicated via orthology, IEA based on RORA (Hsa)
- smad4.S: implicated via orthology, IEA based on SMAD4 (Hsa)
- asxl1.L: implicated via orthology, IEA based on ASXL1 (Hsa)
- cdk8.L: implicated via orthology, IEA based on CDK8 (Hsa)
- qrich1.L: implicated via orthology, IEA based on QRICH1 (Hsa)
- ube3a.L: implicated via orthology, IEA based on UBE3A (Hsa)
- arx.S: implicated via orthology, IEA based on ARX (Hsa)
- fbxl3.S (F-box and leucine-rich repeat protein 3 S homeolog): implicated via orthology, IEA based on FBXL3 (Hsa)
- rala.L: implicated via orthology, IEA based on RALA (Hsa)
- setd2.L: implicated via orthology, IEA based on SETD2 (Hsa)
- slc35a3.S: implicated via orthology, IEA based on SLC35A3 (Hsa)
- atic.L: implicated via orthology, IEA based on ATIC (Hsa)
- med12.L: implicated via orthology, IEA based on MED12 (Hsa)
- nr4a2.S: implicated via orthology, IEA based on NR4A2 (Hsa)
- acsl4.L: implicated via orthology, IEA based on ACSL4 (Hsa)
- csnk2b.L: implicated via orthology, IEA based on CSNK2B (Hsa)
- setd2.S (SET domain containing 2 S homeolog): implicated via orthology, IEA based on SETD2 (Hsa)
- bcl11a.S: implicated via orthology, IEA based on BCL11A (Hsa)
- kat8.L: implicated via orthology, IEA based on KAT8 (Hsa)
- slc35a3.L: implicated via orthology, IEA based on SLC35A3 (Hsa)
- kcnh1.L: implicated via orthology, IEA based on KCNH1 (Hsa)
- rps6ka3.L: implicated via orthology, IEA based on RPS6KA3 (Hsa)
- grin2a.L (glutamate receptor, ionotropic, N-methyl D-aspartate 2A L homeolog): implicated via orthology, IEA based on GRIN2A (Hsa)
- nemf.L: implicated via orthology, IEA based on NEMF (Hsa)
- smad10.L: implicated via orthology, IEA based on SMAD4 (Hsa)
- taok1.L (TAO kinase 1 L homeolog): implicated via orthology, IEA based on TAOK1 (Hsa)
- sptbn1.S: implicated via orthology, IEA based on SPTBN1 (Hsa)
- slc2a1.S: implicated via orthology, IEA based on SLC2A1 (Hsa)
- eif4a3.S: implicated via orthology, IEA based on EIF4A3 (Hsa)
- tsc1.L (TSC complex subunit 1 L homeolog): implicated via orthology, IEA based on TSC1 (Hsa)
- mecp2.S: implicated via orthology, IEA based on MECP2 (Hsa)
- rtel1.L: implicated via orthology, IEA based on RTEL1 (Hsa)
- smc3.L: implicated via orthology, IEA based on SMC3 (Hsa)
- grin2a.S: implicated via orthology, IEA based on GRIN2A (Hsa)
- prmt7.L: implicated via orthology, IEA based on PRMT7 (Hsa)
- csnk2a1.L: implicated via orthology, IEA based on CSNK2A1 (Hsa)
- cdc42.S: implicated via orthology, IEA based on CDC42 (Hsa)
- sox6.L: implicated via orthology, IEA based on SOX6 (Hsa)
- kcnh1.S: implicated via orthology, IEA based on KCNH1 (Hsa)
- slc45a1.L: implicated via orthology, IEA based on SLC45A1 (Hsa)
- rbbp8.S: implicated via orthology, IEA based on RBBP8 (Hsa)
- bcl11b.S: implicated via orthology, IEA based on BCL11B (Hsa)
- srpx2.L: implicated via orthology, IEA based on SRPX2 (Hsa)
- cdkl5.L: implicated via orthology, IEA based on CDKL5 (Hsa)
- ric1.L: implicated via orthology, IEA based on RIC1 (Hsa)
- cdkl5.S: implicated via orthology, IEA based on CDKL5 (Hsa)
- cpe.L: implicated via orthology, IEA based on CPE (Hsa)
- cnot3.S: implicated via orthology, IEA based on CNOT3 (Hsa)
- pak1.S: implicated via orthology, IEA based on PAK1 (Hsa)
- cdk13.L: implicated via orthology, IEA based on CDK13 (Hsa)
- rbbp8.L: implicated via orthology, IEA based on RBBP8 (Hsa)
- cog6.S: implicated via orthology, IEA based on COG6 (Hsa)
- atrx.L: implicated via orthology, IEA based on ATRX (Hsa)
- scaper.L: implicated via orthology, IEA based on SCAPER (Hsa)
- slc6a8.S: implicated via orthology, IEA based on SLC6A8 (Hsa)
- mecp2.L: implicated via orthology, IEA based on MECP2 (Hsa)
- ric1.S: implicated via orthology, IEA based on RIC1 (Hsa)
- tcp1.L: implicated via orthology, IEA based on TCP1 (Hsa)
- cog6.L: implicated via orthology, IEA based on COG6 (Hsa)
- nkap.S: implicated via orthology, IEA based on NKAP (Hsa)
- pigf.L: implicated via orthology, IEA based on PIGF (Hsa)
- larp7.L (La ribonucleoprotein domain family member 7 L homeolog): implicated via orthology, IEA based on LARP7 (Hsa)
- thoc6.L: implicated via orthology, IEA based on THOC6 (Hsa)
- hnrnpk.L: implicated via orthology, IEA based on HNRNPK (Hsa)
- cnot2.L: implicated via orthology, IEA based on CNOT2 (Hsa)
- elovl4.S: implicated via orthology, IEA based on ELOVL4 (Hsa)
- abca2.L: implicated via orthology, IEA based on ABCA2 (Hsa)
- nudt2.S: implicated via orthology, IEA based on NUDT2 (Hsa)
- tcp1.S: implicated via orthology, IEA based on TCP1 (Hsa)
- cpe.S (carboxypeptidase E S homeolog): implicated via orthology, IEA based on CPE (Hsa)
- nono.L: implicated via orthology, IEA based on NONO (Hsa)

Identifier: DOID:1059
Synonyms: idiocy; intellectual deficiency; INTELLECTUAL DEVELOPMENTAL DISORDER; Intellectual Development Disorder; intellectual development disorders; Intellectual Disabilities
Parent terms: is a specific developmental disorder; is a Neurobehavioral Manifestations; is a Neurodevelopmental Disorders
Child terms with annotated genes: muscular dystrophy-dystroglycanopathy type B1 (1); Birk-Barel syndrome (2); AGAT deficiency (2); deafness-dystonia-optic neuronopathy syndrome (1); Kahrizi syndrome (2); temtamy preaxial brachydactyly syndrome (2); syndromic intellectual disability (126); non-syndromic intellectual disability (48); spastic ataxia (12); cerebellar ataxia, impaired intellectual development, and dysequilibrium syndrome (6); nonprogressive cerebellar ataxia with mental retardation (2); Baraitser-Winter syndrome (4); Warburg micro syndrome (7); Van Maldergem syndrome (4); MASA syndrome (1); Simpson-Golabi-Behmel syndrome type 1 (2); Ohdo syndrome (1); autosomal dominant intellectual developmental disorder (225); autosomal recessive intellectual developmental disorder (170); hypoparathyroidism-retardation-dysmorphism syndrome (1); microcephaly with or without chorioretinopathy, lymphedema, or mental retardation (2); chromosome 15q24 deletion syndrome (2); SATB2-associated syndrome (2); Feingold syndrome (2); EAST syndrome (2); Mowat-Wilson syndrome (2); Pitt-Hopkins syndrome (6); Ritscher-Schinzel syndrome 2 (2); dicarboxylic aminoaciduria (2); cerebral cavernous malformation 2 (2); cerebral cavernous malformation 3 (2); Brunner syndrome (2); cleft lip-palate-ectodermal dysplasia syndrome (2); developmental and epileptic encephalopathy 9 (2); ZTTK syndrome (2); congenital disorder of deglycosylation 2 (1); CASGID syndrome (2); proximal renal tubular acidosis-ocular anomaly syndrome (2); Seckel syndrome 4 (2); autosomal recessive cutis laxa type III (2); brachycephaly, trichomegaly, and developmental delay (2); Parkinson's disease 25 (2); Schinzel-Giedion syndrome (2); Guillouet-Gordon syndrome (2); multiple congenital anomalies-hypotonia-seizures syndrome 3 (1); mandibulofacial dysostosis, Guion-Almeida type (2); congenital muscular dystrophy with cataracts and intellectual disability (1); megalencephalic leukoencephalopathy with subcortical cysts 2B (2); spondyloepimetaphyseal dysplasia, Genevieve-type (2); Kleefstra syndrome (4); alopecia-mental retardation syndrome (2); mosaic variegated aneuploidy syndrome (9); cerebellofaciodental syndrome (2); cerebrooculofacioskeletal syndrome 2 (1); cerebrooculofacioskeletal syndrome 4 (1); complex cortical dysplasia with other brain malformations 14B (2); AMED syndrome (1); Lodder-Merla syndrome type 1 with impaired intellectual development and cardiac arrhythmia (2); frontonasal dysplasia 3 (2); craniofacial dysmorphism, skeletal anomalies, and mental retardation syndrome (3)
